Transcription factor: GLIS1 (GLIS family zinc finger 1)
Species: Homo sapiens
Database: ChEA3 tissue library, osteoblast
Content: genes co-expressed with the factor in samples of this tissue

Co-expressed genes (300):
INPP5F, GLRA4, PCDHA14, MMP23A, FIBIN, PCDHA12, PCDHA5, POTEF, PCDHAC2, F2RL2, PCDHA3, SERPINA3, SINHCAFP1, PCDHA2, AC104131.1, MAGED4, CACNA1H, FAR2P2, MAGED4B, FBLL1, KLF2P1, FAR2P4, SPON2, COL9A2, RP11-550F7.1,
TM6SF1, PCDHB2, IGFBP2, SOWAHD, FBLIM1, PCDHAC1, ST6GAL2, GPR63, PCDHA1, FNBP1L, HACD2, OPN3, MMRN1, SIAH2, POGLUT2, FOXN3, CABLES1, DNM3, FAR2P1, SLC13A1, RGPD1, LAMB1, TLL1, NPY1R, PKIB,
BMS1P9, SFRP2, CTD-2138O14.1, TNFRSF6B, TFAP2B, GOLPH3, LAMP3, STK10, CTD-2544L4.1, INHBE, B4GALNT4, FILIP1L, DMD, GP1BB, ZNF711, KCNH8, CLSTN2, TSC22D3, RGPD2, MIR1915HG, PAPPA, SLC6A9, FAM89A, MAP10, TSPAN5,
DLX1, SPINK5, ZNF467, RP11-359E7.3, ACHE, TGFB2, HMGN2P15, PCDHGA3, PCDHA7, ALOX5AP, BMS1P10, SMARCE1P6, NT5DC2, NCK2, RPS2P7, SFT2D3, CBY3, NACC2, H3C9P, IGF2BP2, NKX6-2, MMP23B, RP11-190G13.4, CYTL1, TRIL,
PRAG1, CDC42EP5, PYCR1, TACSTD2, UBFD1, RPL7AP31, TEAD3, COL4A5, CTD-3051L14.13, AC010091.1, AC087650.1, RASA4CP, ATE1OSP, UGT2A1, AL034550.1, SCRG1, IMPG2, PGBD4P8, NRP2, TLR9, RP3-497J21.1, SOX18, PCDHA8, CICP3, RP11-329A14.1,
GPX7, PCDHA6, PURG, CUEDC1, CHAT, ITM2C, RP11-402J6.3, COL5A2, CBX4, MRTFA, FBN2, MDFI, PLEKHG4B, SPEG, RP11-366M4.17, SAP18P2, PRDM11, STK40, KRT18P3, RP11-419C19.1, GLT8D2, SETP3, HIF3A, EXOC3L2, IGF2BP3,
CRIPTOP2, RP11-288C17.1, MCRIP2P1, ACTG2, PRR15, RP11-149F8.3, CLUHP4, AP2A2, TTYH3, NOL4L, RP11-710M11.1, C19orf73, CDX1, EVI5L, CALY, SLC18A3, B3GALT6, RP11-216L13.17, ZFAND3, NF1P8, P3H4, BGN, BNIP3P9, DCHS2, CDC27P2,
PCDHA11, RP11-347C12.8, COL4A2, RP11-290H9.2, MED15P8, SPOP, RP11-17M15.2, CMTM8, ME1, SEPTIN7P3, MKNK2, PAPLN, CHAC1, POLRMTP1, F2R, E2F6P4, PCDHGB6, SLC16A12, BCAR1, TBC1D2B, ZFP42, RP11-326C3.4, RP11-578F21.10, ADM2, SYT16,
RP11-460E7.8, CTB-50E14.5, YBX3P1, REEP6, CACFD1, AC073310.4, YPEL2, SDK1, FTH1P15, SOWAHB, ZNF362, NEDD9, H1-12P, CTC-487M23.8, LHX8, BNIP3P4, AP000304.12, ZCCHC3, GPAA1P2, PJA1, NEXN, DNAJB6, POLR3D, OR5B12, CCR9,
RBM46, RP1-37E16.12, RP11-250H24.6, SH2D3C, MLXIP, GNA12, PPIAP13, AKIRIN1, IGFBP7, CALCR, TMEM63C, DCAF8L2, HERC2P11, AMIGO2, PABPC1L2A, MTATP6P19, SRPX2, OLFML2B, RPS3AP25, PCDH7, PHB1P15, POTEE, POGLUT2P1, FBXW8, PXDN,
KLHL4, RP11-408P14.1, COL18A1, MAGEL2, EHD2, FKBP5, RPL17-C18orf32, CES1, EIF2S2P3, SNX18P4, CNN1, C1orf87, DYSF, SYDE1, TAS2R10, CDC42EP1, RP11-220D10.1, RP11-460N11.2, SMO, COL5A1, RNF152, PCDHB10, FZD2, MTCO1P55, DSC3,
RBM4B, RP11-498D10.8, RNF150, RAB11FIP1, RP11-549L6.2, MAGED2, ABCC6P2, AC003002.4, PDZD2, COL4A6, SPRY1, BMP1, LGI3, TERF2IP, SPARCL1, DDX11L16, AFAP1L2, C17orf107, UFSP1, GABRR2, FZD9, SFMBT2, MCU, DCAKD, NKIRAS2
